Organism: Homo sapiens
Source: Harmonizome dataset DISEASES Text-mining Gene-Disease Association Evidence Scores
Set type: disease
Association: gene-disease associations from automated text-mining of biomedical literature
Measurement: association by text-mining

Genes (67):
ATP2A2, DNAH8, DSP, ATP2C1, PMCH, MBTPS2, LHX5, SAT1, JUP, IVL, KRT12, CHST6, ATP2C2, KRT3, PPP1R10, SPRR1B, PLA2G1B, SPRR3, TRPC1, CLEC2A, TGM5, ATP2A3, TGM3, SKP1, GJB4,
CDH1, PDHA1, SLC4A11, RBP2, DSG3, COL8A2, ATP2B1, PDS5B, TACSTD2, TGFBI, IKBKG, KRT13, DSC2, GJB3, UBIAD1, KRT4, CRABP2, VSX1, PAOX, LCAT, TRPC3, DSC3, FADS2, S100A7, DISC1,
KRT1, PLG, PTGDR, KRT10, VCL, CD44, CLDN4, SPHK1, CCNE1, NFATC1, DSG1, WFS1, P2RX7, ACKR1, BGN, ANXA1, NR0B1

Set: keratosis follicularis
OMIM mapping confirmed by DO. [SN]. (Human Disease Ontology, DOID_2734)
